Organism: Mus musculus
Source: Gene Ontology annotations
Aspect: biological process
Evidence codes: IBA biological aspect of ancestor; IDA direct assay; IEA electronic annotation; IMP mutant phenotype; ISO sequence orthology; ISS sequence or structural similarity

Genes annotated directly (6):
- Entrep1 (endosomal transmembrane epsin interactor 1): acts upstream of or within, ISO | involved in, IEA; ISO
- Itch (itchy, E3 ubiquitin protein ligase): acts upstream of or within, ISO
- Wbp1l (WW domain binding protein 1 like): acts upstream of or within, IMP PMID:31845480; IMP (occurs in bone marrow) PMID:31845480 | involved in, IBA
- Cxcr4 (C-X-C motif chemokine receptor 4): acts upstream of or within, IDA PMID:31845480 | involved in, ISS; ISO
- Cxcl12 (C-X-C motif chemokine ligand 12): involved in, ISS; ISO
- Trem2 (triggering receptor expressed on myeloid cells 2): acts upstream of or within positive effect, ISS (occurs in microglial cell); ISO

GO term: CXCL12-activated CXCR4 signaling pathway
The series of molecular signals initiated by the binding of the C-X-C chemokine CXCL12 to a C-X-C chemokine type 4 receptor (CXCR4) on the surface of a target cell, and ending with the regulation of a downstream cellular process, e.g. transcription.
Identifier: GO:0038160
Synonyms: CXCL12-activated CXCR4 signalling pathway
Parent terms: is a chemokine (C-X-C motif) ligand 12 signaling pathway; is a C-X-C chemokine receptor CXCR4 signaling pathway
